# oligosaccharyltransferase complex binding

Organism: Macaca mulatta
Source: Gene Ontology annotations
Aspect: molecular function
Evidence codes: IBA biological aspect of ancestor; ISS sequence or structural similarity

Binding to an oligosaccharyltransferase complex.

Genes annotated directly (2):
- TUSC3 (tumor suppressor candidate 3): enables, ISS
- TMEM258 (transmembrane protein 258): enables, IBA

Identifier: GO:0062062
Parent terms: is a protein-containing complex binding
